# hematopoietic stem cell proliferation

Organism: Danio rerio
Source: ZFIN single-gene phenotypes, by affected structure or process
Aspect: biological process

The expansion of a hematopoietic stem cell population by cell division. A hematopoietic stem cell is a stem cell from which all cells of the lymphoid and myeloid lineages develop.

Genes whose perturbation gives this phenotype (5):
- cyp27b1 (cytochrome P450 family 27 subfamily B member 1): (disrupted) WT + MO1-cyp27b1 ZDB-PUB-161007-11
- ddx41 (DEAD-box helicase 41): (increased frequency) ddx41<sa14887/sa14887>; la2Tg/la2Tg ZDB-PUB-210303-11
- myb (MYB proto-oncogene, transcription factor): (decreased occurrence) myb<hkz3/hkz3>; la2Tg ZDB-PUB-110823-20
- tbl3 (transducin beta like 3): (decreased rate) la2Tg + MO1-tbl3 ZDB-PUB-120605-3; (decreased rate) la2Tg + MO2-tbl3 ZDB-PUB-120605-3
- vdra (vitamin D receptor a): (disrupted) WT + MO2-vdra ZDB-PUB-161007-11; (disrupted) vdra<zf735/zf735> ZDB-PUB-161007-11

Identifier: GO:0071425
Synonyms: hemopoietic stem cell proliferation
Parent terms: is a stem cell proliferation; part of hemopoiesis
